Organism: Mus musculus
Source: singleCellBase
Tissue: Embryos

Markers, PMID 31086336 (4):
- Afp (alpha fetoprotein)
- Spink1 (serine peptidase inhibitor, Kazal type 1)
- Hnf4a (hepatic nuclear factor 4, alpha)
- Apoa4 (apolipoprotein A-IV)

Cell type: Eendo, Embryos
Papers: Molecular recording of mammalian embryogenesis
